# DNA-directed RNA polymerase activity

Organism: Caenorhabditis elegans
Source: Gene Ontology annotations
Aspect: molecular function
Evidence codes: IBA biological aspect of ancestor; IEA electronic annotation; IMP mutant phenotype; ISS sequence or structural similarity; NAS non-traceable author statement

Catalysis of the reaction: nucleoside triphosphate + RNA(n) = diphosphate + RNA(n+1). Utilizes a DNA template, i.e. the catalysis of DNA-template-directed extension of the 3'-end of an RNA strand by one nucleotide at a time. Can initiate a chain 'de novo'.

Genes annotated directly (4):
- ama-1 (DNA-directed RNA polymerase II subunit RPB1): contributes to, IMP PMID:2076819; IMP PMID:6630208; IBA | enables, IEA; ISS PMID:2586513
- pri-1 (DNA primase small subunit): enables, IEA; IBA
- rpom-1 (DNA-directed RNA polymerase): enables, IEA; IBA
- T24C4.5 (DNA primase): enables, IEA; IBA

Genes annotated directly: contributes to, IBA | enables, IEA (17):
- rpac-19 (putative DNA-directed RNA polymerases I and III subunit RPAC2)
- rpac-40 (DNA-directed RNA polymerases I and III subunit RPAC1)
- rpb-10 (DNA-directed RNA polymerases I, II, and III subunit RPABC5)
- rpb-11 (putative DNA-directed RNA polymerase II subunit RPB11)
- rpb-12 (DNA-directed RNA polymerases I, II, and III subunit RPABC4)
- rpb-2 (DNA-directed RNA polymerase II subunit RPB2)
- rpb-3 (DNA-directed RNA polymerase RpoA/D/Rpb3-type domain-containing protein)
- rpb-5 (DNA-directed RNA polymerases I, II, and III subunit RPABC1)
- rpb-6 (putative DNA-directed RNA polymerases I, II, and III subunit RPABC2)
- rpb-8 (putative DNA-directed RNA polymerases I, II, and III subunit RPABC3)
- rpb-9 (DNA-directed RNA polymerase II subunit rpb-9)
- rpc-1 (DNA-directed RNA polymerase subunit)
- rpc-11 (DNA-directed RNA polymerase subunit;TFIIS-type domain-containing protein)
- rpc-2 (DNA-directed RNA polymerase subunit beta)
- rpoa-1 (DNA-directed RNA polymerase I subunit RPA1;DNA-directed RNA polymerase subunit)
- rpoa-12 (DNA-directed RNA polymerase subunit)
- rpoa-2 (DNA-directed RNA polymerase I subunit RPA2 homolog)

Complexes and other annotated entities (2):
- DNA-directed RNA polymerase I complex: enables, NAS PMID:36941254
- DNA-directed RNA polymerase III complex: enables, NAS PMID:16877568

Identifier: GO:0003899
Parent terms: is a 5'-3' RNA polymerase activity
